Gene list: PMC9106360-jci-132-156125-s240.xlsx-DM1-PRE Vs CON-GeneID DMPK
Species: Homo sapiens
Database: Enrichr library Rummagene kinases
Study: PMC9106360
Set type: gene sets mined from supplementary tables of open-access papers
Resource: https://rummagene.com/

Genes (770):
RILP, TAB3, ARFGAP1, HNRNPDL, CPSF6, TRIM55, CUTC, NOSIP, ZMYND12, PCNP, ASB1, TOGARAM2, UBA2, NRAP, DENND4C, ZDHHC17, NADK2, CAMK2G, FAM204A, MANBA, CTNND1, ANK2, SNRNP70, STAU2, LETMD1,
PAM16, ITGB1BP1, CORO6, HMGCL, MRPL47, TNPO1, TMEM218, AZIN1, OPTN, ZNF585A, SSBP3, COQ8A, STIMATE, BLTP1, MYOM1, MGST2, HSF1, TXNL1, DNAJC21, PRH1, PHKG1, CCDC93, THAP3, ANO10, DPH5,
HMGN3, KDM1A, FAAP20, NUMA1, TMEM11, ANKRD10, MYO9A, KANTR, CEP57, N4BP2L2, DDR1, PDGFC, EEF1D, KLC1, IQSEC2, COL4A3, TXNDC15, EDEM2, CAMK2B, RBMX, CIPC, MRPL48, SULF1, CTAGE4, C1QTNF1,
ADIPOR1, MEAF6, ATRX, CSNK1G3, VAPA, BTN2A2, SGCA, KANSL3, DNM2, PREPL, REEP1, SUMF1, COA8, CFLAR, CAST, AFF4, ZBTB20, TENT2, HNRNPCL4, ASB15, ANKRD27, GOLGA4, NOL11, CEP192, FMO2,
VEGFA, SH3YL1, MGST3, ARHGAP32, MLF1, MECP2, MAP4K4, SMPDL3A, ASPH, ARRDC3, PIGP, HMGCS1, ZCCHC17, NRG4, PEX2, DCAF11, UQCC1, TSPOAP1, ZFYVE21, SLC2A8, CNIH4, CASZ1, ZFAND1, TMEM38B, MTSS1,
ITPRID2, CHRND, ZNF585B, ANO5, SLC8A3, MTDH, CTNNB1, MFF, NDUFA10, PRELID2, BAZ2B, ITGB1BP2, HSF2, RBPJ, ERBIN, ALDH3A2, ECHDC2, CREBBP, MYO18A, MARCHF1, TPTEP2-CSNK1E, CCT4, INTS10, HECTD1, AP1G1,
PPP1R12A, CHID1, RNF41, ADD1, PDP1, ZSCAN5C, NEK4, THTPA, RILPL1, MRPS28, METTL26, CLCN1, PRKAG1, TRDN, MASP1, SMG5, OBSCN, PKM, ZFP62, SLAIN2, COPS5, TSC2, IMMP1L, RPS24, CYP4B1,
TRIP12, ATP6V0B, ARID4B, EPN2, FSD1L, ABLIM2, FAM120A, TM9SF1, ACOX1, RIDA, ACYP2, SLC27A5, USP47, RBFOX1, PTGES3L-AARSD1, ALDOA, TTLL5, ARFGAP2, GSN, MDM2, IDH3B, NDUFA9, ARMC8, SLC25A27, RWDD1,
COX5A, RRAGB, ANKRD23, CAMK2A, PCM1, PRPF40A, COBLL1, ANKHD1, ASB11, KIF1B, GRB10, MTF2, KATNAL1, TMEM183BP, PHTF2, USP33, SERF2, PLCB1, MPRIP, KIF13A, CD74, DOCK9, MVD, RABGGTB, FAM47E-STBD1,
DTWD2, THOC7, NT5C2, CSNK1G1, ANK3, SUN1, EBPL, ARVCF, MRPL42, TMOD4, NRDC, PACSIN2, AKAP13, CHCHD10, PTPRD, PRB3, DIAPH1, PPP1R12B, RPN2, CSNK1E, NOL3, OXR1, YBX1, NR3C1, SLC35D1,
IMPA2, SVIL, TFDP1, LMBR1, ASH2L, TTC13, TJP1, PACS2, HCFC1R1, CCDC142, WNK1, FN1, MTX2, TCEAL9, DCAF6, FAM47E, BCAP31, ZC3H11A, HMCN2, FLOT1, YAF2, HNRNPCL1, ODF2L, NFIX, GLT8D1,
SLC44A2, MTERF4, FIS1, FMNL2, TRA2A, DYRK4, RIPOR2, MYH7, UBE3A, HNRNPCL2, POLK, CTAGE8, FHIP2B, PDLIM3, SMTN, DCAF8, ZC3H11B, SEPTIN7, CELF1, PYM1, ARMH4, ZNF562, NDUFV3, MORF4L2, GPATCH11,
NSD1, DST, EYA1, CACNA2D1, PRB4, CCDC186, SPRYD7, PCBP2, SEC14L1, RNF167, FER, RBM39, MAP3K4, HOOK3, PABPC4, RPAIN, TMBIM1, WASHC2A, DNAJC7, SNRPG, ANKRD6, PCMTD1, PSMG4, RNF14, SPAG9,
IMMT, GTF3A, PPP1R1C, VPS39, ARHGEF7, ENPP5, CAPN3, UBE2D3, RPS12, MIB2, VPS13D, FCHSD2, MIA3, AMPD1, RNPS1, CARM1, CSNK1A1, FEZ2, PPP4R1, DRC8, SUGP2, SPTAN1, ARHGEF9, WASF3, POLM,
ERG, ARPP21, ORC3, PTAR1, JAK2, ZNF638, HAGH, GUF1, PER3, BCLAF1, RHNO1, CEP350, NDUFB3, ELL2, VPS45, CCDC25, CD99, TLK2, UBA3, CARS2, RPL27, NDUFB5, MEF2D, KRTCAP3, TCEAL8,
SEC31B, ZNF280D, HIGD1A, COLGALT2, CPS1, MIA2, ZSCAN5B, MAGOHB, SLC25A3, SRL, TM2D3, IAH1, SYNE2, ABLIM1, C1D, TMEM183A, CTAGE15, MAPT, GUK1, RALA, PACSIN3, HNRNPC, PRMT2, SSH2, MAP2K1,
ZNF76, VPS72, PRKDC, TFDP3, GTF2A2, SETMAR, KDM4C, TBCD, MDM4, SAR1B, TPD52L1, GGCX, TPD52L2, TXLNA, TTC23, TIRAP, BIN1, ARHGAP21, ZNF35, EPHX1, SLC20A2, RALY, PARD3, FOCAD, TNS1,
PHLDB1, BRD8, LARGE1, MRPL52, IFTAP, MBD1, SEMA4D, ABI3BP, AK6, LDB3, ZNF561, SHARPIN, MAX, RPS11, PXMP2, ASCC2, SPEG, MYCBP2, ESYT2, LRRFIP1, ELOC, HP1BP3, SLC12A4, DAPK2, PPP2R3C,
PPHLN1, UNC13B, SLMAP, GOSR2, DAAM2, RPL22, NSUN3, UBIAD1, LIMCH1, KLHL20, ZBTB25, CCM2, EIF4G1, CTAGE9, FABP3, IFT38, CFAP61, NDRG2, GNAS, AKTIP, PPM1A, TNNT2, ZNF384, SEC31A, PTPA,
ASIC3, NAA11, KTN1, PDE8A, MBNL1, EI24, OFD1, MLH1, DLG1, BCAP29, SYNE1, AARSD1, BTN2A3P, TNNC1, TBC1D15, ZCCHC10, NFU1, ATP2A1, AKT2, SOX6, DUSP22, TATDN1, MYBPC1, TNIK, SYPL2,
GATD3, MTLN, TBC1D23, SRSF1, PUF60, EIF2D, PLPP1, SEPTIN2, C1RL, CMYA5, KANSL2, GOLGA2, ZFAND5, PSMD4, PDLIM7, NSFL1C, MTRES1, MALT1, TACC2, TNNT3, FHL1, MYH11, P2RY2, ZSCAN5DP, RABGAP1L,
ACSL1, SLC25A40, FAP, MBNL2, SGSM2, ST7L, ALPK2, MAP4, CAPZB, USP4, ARFGEF1, TMEM126B, YBX3, ANKHD1-EIF4EBP3, PKNOX2, IL6ST, BEST3, RBFOX2, MACF1, RNF135, MYOT, PGPEP1L, LPP, ABI2, MSH2,
TBC1D1, PPIL3, PIAS2, PCNT, SYMPK, CNNM4, DELE1, PPP1R9A, CSNK2A3, TLR4, NINL, PRH2, CSNK2A1, ACTA1, CAMTA1, ART3, CD151, GBF1, DNM1L, MLIP, PIGC, ALKBH6, FAM217B, RBM4, MNAT1,
DPF3, LMO7, PUM2, KIAA1191, UPK3A, ALDH4A1, LAMB2, ANGPTL1, EIF4A2, XPO1, NACA, MRPS18C, GIGYF2, TMEM143, CRIM1, VDAC1, LNPK, RAPH1, ALPK3, PPIE, KIF27, HIKESHI, HSPBAP1, LUC7L3, ENO3,
GIN1, THYN1, MRLN, ZNF266, DHX30, LIMA1, PRB1, HRC, FBXW11, KIAA1217, ZNF532, SNX16, ARHGEF12, ZRANB2, SEMA6C, LMCD1, CFL2, ACSF2, SIRT2, THRAP3, CACNA1S, DNAAF9, ADSL, SZRD1, NEB,
COP1, AKAP9, RAF1, PLA2G12A, COBL, SORBS1, FKRP, OSBPL6, ATP5MF, MBOAT7, CSDE1, TFPI, ATE1, SNRPGP15, CCP110, NUDT7, TMEM165, HNRNPH1, AARS1, OPA1, EEF2K, SENP5, VEZT, LGALS1, STK25,
USP54, MGRN1, PFDN5, CCDC149, DAP3, CDC42BPA, PTBP1, ANAPC16, NEU3, CIRBP, BATF2, FGGY, ANKRD17, PHC3, HDAC9, TSPAN9, CTAGE6, WASHC2C, ARPP19, TNNT1, NADSYN1, DCUN1D4, RBCK1, MYL1, INSR,
ZDHHC16, BPTF, SDCCAG8, ITGB1, MRPL33, DNAJA4, PDS5B, ATP6V1H, SPEF2, FXR1, MATR3, TCERG1, UBAC2, MAN2A2, PHKA1, PPFIA1, PFKFB2, TRIP10, RYR1, VPS26C, PTPRK, MEF2C, GPBP1L1, STK40, G3BP2,
BLCAP, PPP6R3, GPATCH8, ANAPC11, FAM135A, PTPN2, UBE2G1, KANK3, ZSCAN5A, KBTBD3, OXSM, ALAS1, ACTN4, USP16, MAP3K7CL, FXYD1, RCOR3, RORC, CAMSAP1, MLST8, MAGI1, ATP1B4, SPATA20, CHTOP, CCDC191,
IMPDH2, DESI2, DCN, MYO15B, PCYT2, TMEM70, MB, SLC66A2, TTN, PPP1R1A, KAT5, RPS6KL1, SYNJ2BP, PRKD1, STX8, NTAN1, FBXL4, BCAS3, SGCG, PPP3CB, GALK2, FHOD1, HACL1, ZNF438, CTAGE1,
WDR75, PRB2, IFT80, TMEM59, PPP3CC, MLX, RPS5, MTHFD2L, CALU, CTPS1, CD55, YIPF1, HFM1, CDC16, CLASP1, MAPK12, TXNL4A, BTN2A1, HTT, FGFR1
